Compound: DASOLAMPANEL
Species: Homo sapiens
Database: DGIdb

Targets (5):
- GRIA3 (glutamate ionotropic receptor AMPA type subunit 3): inhibitor; ChEMBL
- GRIA4 (glutamate ionotropic receptor AMPA type subunit 4): inhibitor; ChEMBL
- GRIK1 (glutamate ionotropic receptor kainate type subunit 1): inhibitor; ChEMBL
- GRIA2 (glutamate ionotropic receptor AMPA type subunit 2): inhibitor; ChEMBL
- GRIA1 (glutamate ionotropic receptor AMPA type subunit 1): inhibitor; ChEMBL
